Enteric neuron, Intestine
Mus musculus, CellMarker 2.0

Papers: Combinatorial Transcriptional Profiling of Mouse and Human Enteric Neurons Identifies Shared and Disparate Subtypes In Situ. Gastroenterology 2020 (PMID 33010250)
Tissue: Intestine
Condition: normal

Marker genes (3):
- Calb1 (calbindin 1): experiment (PMID 33010250)
- Calb2 (calbindin 2): experiment (PMID 33010250)
- Vip (vasoactive intestinal polypeptide): experiment (PMID 33010250)
